# Transient hypothyroidism

Organism: Homo sapiens
Source: DisGeNET, all sources
Class: Disease or Syndrome

Score below 0.1, mostly text-mined (6):
- DUOX2 (dual oxidase 2)
- IFNA2 (interferon alpha 2)
- TPO (thyroid peroxidase)
- TRH (thyrotropin releasing hormone)
- DUOXA1 (dual oxidase maturation factor 1)
- DUOXA2 (dual oxidase maturation factor 2)

UMLS: C0271795
